PMC1375233__F5
Homo sapiens, Harmonizome dataset PFOCR Pathway Figure Associations 2023

Two signaling pathways of TLR in myeloid DCs (Pathway Figure Optical Character Recognition, )

Study: PMC1375233
Link: https://pfocr.wikipathways.org/figures/PMC1375233__F5.html
Set type: pathway

Genes (12):
- TAB2 (TGF-beta activated kinase 1 (MAP3K7) binding protein 2)
- TAB1 (TGF-beta activated kinase 1 (MAP3K7) binding protein 1)
- CD14 (CD14 molecule)
- IRAK4 (interleukin 1 receptor associated kinase 4)
- IRF3 (interferon regulatory factor 3)
- IRAK1 (interleukin 1 receptor associated kinase 1)
- TLR2 (toll like receptor 2)
- MAL (mal, T cell differentiation protein (MAL blood group))
- TLR4 (toll like receptor 4)
- TRAF6 (TNF receptor associated factor 6)
- MYD88 (MYD88 innate immune signal transduction adaptor)
- TLR3 (toll like receptor 3)
